GO term: mRNA (cytidine-5-)-methyltransferase activity
Species: Xenopus tropicalis
Database: Gene Ontology annotations
Description: Catalysis of the reaction: a cytidine in mRNA + S-adenosyl-L-methionine = a 5-methylcytidine in mRNA + H+ + S-adenosyl-L-homocysteine.
Identifier: GO:0062152
Synonyms: mRNA (cytosine-5-)-methyltransferase activity
Parent terms: is a mRNA methyltransferase activity
Aspect: molecular function
Evidence codes: IEA electronic annotation; ISS sequence or structural similarity

Genes annotated directly (2):
- nsun2 (NOP2/Sun RNA methyltransferase 2): enables, ISS; IEA
- nsun4 (NOP2/Sun RNA methyltransferase 4): enables, ISS; IEA
